Organism: Candidozyma auris
Source: Gene Ontology annotations
Aspect: molecular function
Evidence codes: IEA electronic annotation

Genes annotated directly (1):
- B9J08_000352: enables, IEA

GO term: RNA cap trimethylguanosine synthase activity
Catalysis of two successive methyl transfer reactions from AdoMet to the N-2 atom of guanosine, thereby converting 7-methylguanosine in an RNA cap to 2,2,7 trimethylguanosine.
Identifier: GO:0071164
Synonyms: cap hypermethylase activity; RNA trimethylguanosine synthase activity
Parent terms: is a RNA methyltransferase activity; is a S-adenosylmethionine-dependent methyltransferase activity
